microRNA set: CEP78
Species: Homo sapiens
Database: miEAA, miRTarBase mature

microRNAs (15):
- hsa-miR-1228-3p
- hsa-miR-192-5p
- hsa-miR-3124-3p
- hsa-miR-3180-5p
- hsa-miR-3938
- hsa-miR-423-3p
- hsa-miR-4438
- hsa-miR-4537
- hsa-miR-4701-5p
- hsa-miR-619-5p
- hsa-miR-6504-3p
- hsa-miR-6765-3p
- hsa-miR-6807-5p
- hsa-miR-7151-3p
- hsa-miR-874-5p
